Immune cells, Intestine
Homo sapiens, singleCellBase

Papers: Mapping Development of the Human Intestinal Niche at Single-Cell Resolution
Tissue: Intestine

Markers, PMID 33278341 (4):
- PTPRC (protein tyrosine phosphatase receptor type C)
- CORO1A (coronin 1A)
- ARHGDIB (Rho GDP dissociation inhibitor beta)
- HLA-DRA (major histocompatibility complex, class II, DR alpha)
